# olfactory receptor cell

Organism: Danio rerio
Source: ZFIN single-gene phenotypes, by affected structure or process
Aspect: zebrafish anatomy

Genes whose perturbation gives this phenotype (10):
- nrp1b (neuropilin 1b): (neuron projection displaced to central zone olfactory bulb) nrp1b<fh278/fh278>; p201Tg; zf1063Tg ZDB-PUB-180201-7; (axon guidance process quality) nrp1b<fh278/fh278>; p201Tg; zf1063Tg ZDB-PUB-180201-7
- il1rapl1b (interleukin 1 receptor accessory protein like 1b): (axon terminus morphology) AB + MO1-il1rapl1b ZDB-PUB-080801-5; (axon terminus increased size) AB + MO1-il1rapl1b ZDB-PUB-080801-5; (synaptic vesicle decreased amount) AB + MO1-il1rapl1b ZDB-PUB-080801-5
- anos1a (anosmin 1a): (axon decreased length) jt0012Tg + MO2-anos1a ZDB-PUB-090526-33; (spatial pattern) jt0012Tg + MO2-anos1a ZDB-PUB-090526-33; (axon disorganized) AB + MO2-anos1a ZDB-PUB-090526-33; 1 more
- chd7 (chromodomain helicase DNA binding protein 7): (decreased amount) ba2Tg + MO8-chd7 ZDB-PUB-160716-5
- robo2 (roundabout, axon guidance receptor, homolog 2 (Drosophila)): (axon guidance process quality) robo2<ti272z/ti272z>; p201Tg; zf1063Tg ZDB-PUB-180201-7
- dcc (DCC netrin 1 receptor): (axon position) p200Tg; p201Tg + MO1-dcc ZDB-PUB-120330-2; (axon attached to lateral protoglomerulus 2) p200Tg; p201Tg + MO1-dcc ZDB-PUB-120330-2; (axon attached to lateral protoglomerulus 1) p200Tg; p201Tg + MO1-dcc ZDB-PUB-120330-2; 1 more
- chrna2a (cholinergic receptor nicotinic alpha 2a subunit): (absent) EKW + MO2-chrna2a ZDB-PUB-140513-137
- nrp1a (neuropilin 1a): (axon guidance process quality) nrp1a<sa1485/sa1485>; p201Tg; zf1062Tg ZDB-PUB-180201-7; (neuron projection displaced to dorsal zone olfactory bulb) nrp1a<sa1485/sa1485>; p201Tg; zf1062Tg ZDB-PUB-180201-7
- cxcr4b (C-X-C motif chemokine receptor 4b): (axon misrouted) cxcr4b<t26035/t26035> ZDB-PUB-070614-23; (mislocalised ventrally) cxcr4b<t26035/t26035> ZDB-PUB-070614-23; (mislocalised) cxcr4b<t26035/t26035> ZDB-PUB-070614-23; 3 more
- cxcl12a (C-X-C motif chemokine ligand 12a): (mislocalised ventrally) WT + MO1-cxcl12a ZDB-PUB-070614-23; (mislocalised medially) WT + MO1-cxcl12a ZDB-PUB-070614-23

Further genes annotated to more specific terms (9):
atf5a atp6ap1b cfap298 dnaaf19 drc2 foxg1a foxj1b golgb1 vmn2r1

Identifier: ZFA:0009125
Synonyms: olfactory receptor neuron; olfactory sensory neuron; Schultze's cell
Parent terms: is a chemoreceptor cell; part of olfactory system
Child terms with annotated genes: ciliated olfactory receptor neuron (8); microvillous olfactory receptor neuron (3)
